Set: hk1
Organism: Homo sapiens
Source: Harmonizome dataset GeneRIF Biological Term Annotations
Set type: biological term
Association: gene-biological term associations from literature-supported statements describing functions of genes
Measurement: association by literature curation
hexokinase 1. Hexokinases phosphorylate glucose to produce glucose-6-phosphate, the first step in most glucose metabolism pathways. This gene encodes a ubiquitous form of hexokinase which localizes to the outer membrane of mitochondria. Mutations in this gene have been associated with hemolytic anemia due to hexokinase deficiency. Alternative splicing of this gene results in five transcript variants which encode different isoforms, some of which are tissue-specific. Each isoform has a distinct N-terminus; the remainder of the protein is identical among all the isoforms. A sixth transcript variant has been described, but due to the presence of several stop codons, it is not thought to encode a protein. [provided by RefSeq, Apr 2009] (NCBI Entrez Gene Database, 3098)

Genes (7):
HBA1 SH3TC2 HK1 TAC4 NDRG1 ACY1 KLK1
